GO0005737 cytoplasm
Mus musculus, miEAA, miRWalk GO mature

microRNAs (172):
mmu-miR-30b-5p, mmu-miR-199a-5p, mmu-miR-136-5p, mmu-miR-23b-3p, mmu-miR-134-5p, mmu-miR-429-3p, mmu-miR-218-5p, mmu-miR-483-3p, mmu-miR-181a-1-3p, mmu-miR-30c-5p, mmu-miR-191-5p, mmu-mir-483, mmu-miR-758-3p, mmu-miR-7578, mmu-mir-10a, mmu-miR-27a-3p, mmu-miR-211-5p, mmu-miR-22-3p, mmu-miR-511-3p, mmu-miR-34c-5p, mmu-miR-301a-3p, mmu-miR-30a-3p, mmu-mir-505, mmu-mir-98, mmu-miR-199a-3p,
mmu-miR-19a-3p, mmu-miR-295-3p, mmu-miR-298-5p, mmu-miR-30d-5p, mmu-miR-29c-3p, mmu-miR-503-5p, mmu-miR-200b-3p, mmu-miR-101b-3p, mmu-mir-100, mmu-miR-466h-5p, mmu-miR-30e-5p, mmu-miR-294-3p, mmu-mir-29a, mmu-miR-30a-5p, mmu-miR-470-5p, mmu-miR-370-3p, mmu-miR-141-3p, mmu-miR-222-3p, mmu-let-7e-5p, mmu-miR-449a-5p, mmu-miR-501-3p, mmu-miR-18a-5p, mmu-miR-181a-5p, mmu-miR-125b-5p, mmu-miR-93-5p,
mmu-miR-200c-3p, mmu-mir-132, mmu-miR-217-5p, mmu-miR-15a-5p, mmu-miR-190a-5p, mmu-miR-676-3p, mmu-let-7a-5p, mmu-miR-192-5p, mmu-miR-127-3p, mmu-miR-216a-5p, mmu-mir-451a, mmu-miR-137-3p, mmu-miR-142a-3p, mmu-miR-146a-5p, mmu-miR-322-5p, mmu-miR-152-3p, mmu-miR-194-5p, mmu-miR-133a-3p, mmu-miR-541-5p, mmu-miR-301b-3p, mmu-miR-28a-5p, mmu-miR-149-5p, mmu-miR-20a-5p, mmu-miR-669b-5p, mmu-let-7b,
mmu-miR-148b-3p, mmu-miR-411-3p, mmu-miR-212-3p, mmu-miR-125a-5p, mmu-miR-221-3p, mmu-miR-106b-5p, mmu-mir-137, mmu-miR-29b-3p, mmu-miR-140-5p, mmu-miR-183-5p, mmu-miR-143-3p, mmu-miR-375-3p, mmu-miR-219a-5p, mmu-miR-210-3p, mmu-miR-302d-3p, mmu-miR-362-5p, mmu-miR-25-3p, mmu-miR-127-5p, mmu-miR-132-3p, mmu-miR-103-3p, mmu-miR-17-5p, mmu-miR-128-3p, mmu-miR-340-5p, mmu-miR-505-3p, mmu-miR-31-5p,
mmu-mir-28a, mmu-miR-455-3p, mmu-miR-26b-5p, mmu-miR-2861, mmu-miR-320-3p, mmu-miR-200a-3p, mmu-miR-135a-5p, mmu-miR-326-3p, mmu-miR-297a-5p, mmu-miR-324-5p, mmu-miR-133a-5p, mmu-miR-16-5p, mmu-miR-29b-1-5p, mmu-miR-181b-5p, mmu-miR-204-5p, mmu-miR-324-3p, mmu-let-7e, mmu-miR-203-3p, mmu-miR-497a-5p, mmu-miR-195a-5p, mmu-miR-291b-3p, mmu-miR-148a-3p, mmu-miR-451a, mmu-miR-205-5p, mmu-miR-20b-5p,
mmu-miR-338-3p, mmu-miR-351-5p, mmu-let-7b-5p, mmu-miR-223-3p, mmu-miR-107-3p, mmu-miR-19b-3p, mmu-miR-215-5p, mmu-miR-574-5p, mmu-miR-155-5p, mmu-miR-27b-3p, mmu-miR-709, mmu-miR-433-3p, mmu-miR-7b-5p, mmu-miR-96-5p, mmu-miR-29a-3p, mmu-miR-483-5p, mmu-miR-101a-3p, mmu-miR-150-5p, mmu-miR-34b-5p, mmu-miR-335-5p, mmu-miR-494-3p, mmu-miR-9-5p, mmu-miR-26a-5p, mmu-miR-1a-3p, mmu-miR-130a-3p,
mmu-miR-122-5p, mmu-miR-184-3p, mmu-miR-23a-3p, mmu-let-7c-5p, mmu-miR-425-5p, mmu-miR-15b-5p, mmu-miR-92a-3p, mmu-miR-883a-5p, mmu-miR-24-3p, mmu-miR-145a-5p, mmu-miR-124-3p, mmu-miR-291a-3p, mmu-miR-21a-5p, mmu-miR-206-3p, mmu-miR-214-3p, mmu-miR-486a-5p, mmu-miR-10a-5p, mmu-miR-106a-5p, mmu-miR-34a-5p, mmu-miR-126a-3p, mmu-miR-139-5p, mmu-miR-382-3p
